Organism: Homo sapiens
Source: DisGeNET, all sources
Class: Neoplastic Process

Score below 0.1, mostly text-mined (8):
CTNNB1 MME CALB2 VIM CCND1 FOXL2 PGR DICER1

Disease: Microcystic stromal tumor
UMLS: C3838965
